# Top 500 up genes from SARS-CoV-2 infection in human lung from GSE150316

Organism: Homo sapiens
Source: Enrichr library COVID-19 Related Gene Sets 2021
Set type: gene sets from coronavirus studies: infection signatures, host interactors and screen hits
Resource: https://maayanlab.cloud/covid19/

Genes (55):
- APOBEC3B (apolipoprotein B mRNA editing enzyme catalytic subunit 3B)
- ARHGDIG (Rho GDP dissociation inhibitor gamma)
- AS3MT (arsenite methyltransferase)
- BEX5 (brain expressed X-linked 5)
- BTC (betacellulin)
- C1GALT1C1 (C1GALT1 specific chaperone 1)
- CAMK1 (calcium/calmodulin dependent protein kinase I)
- CBLC (Cbl proto-oncogene C)
- CCL17 (C-C motif chemokine ligand 17)
- CCM2L (CCM2 like scaffold protein)
- CEACAM4 (CEA cell adhesion molecule 4)
- CHRFAM7A (CHRNA7 (exons 5-10) and FAM7A (exons A-E) fusion)
- CPA3 (carboxypeptidase A3)
- CSNK2A3 (casein kinase 2 alpha 3)
- CTAGE4 (CTAGE family member 4)
- CYTL1 (cytokine like 1)
- DEXI (Dexi homolog)
- FAM3D (FAM3 metabolism regulating signaling molecule D)
- GOLGA8O (golgin A8 family member O)
- GPR141 (G protein-coupled receptor 141)
- GRAP (GRB2 related adaptor protein)
- GRP (gastrin releasing peptide)
- GSTT2 (glutathione S-transferase theta 2 (gene/pseudogene))
- HORMAD1 (HORMA domain containing 1)
- ICAM3 (intercellular adhesion molecule 3)
- KLRC2 (killer cell lectin like receptor C2)
- KRABD2 (KRAB domain containing 2)
- MORN2 (MORN repeat containing 2)
- NEDD8-MDP1 (NEDD8-MDP1 readthrough)
- PDF (peptide deformylase, mitochondrial)
- PEX7 (peroxisomal biogenesis factor 7)
- PF4 (platelet factor 4)
- PIP (prolactin induced protein)
- PLA2G10 (phospholipase A2 group X)
- PLA2G1B (phospholipase A2 group IB)
- PLGRKT (plasminogen receptor with a C-terminal lysine)
- POLR2I (RNA polymerase II subunit I)
- POMZP3 (POM121 and ZP3 fusion)
- PRH2 (proline rich protein HaeIII subfamily 2)
- PRIM1 (DNA primase subunit 1)
- SCT (secretin)
- SKAP1 (src kinase associated phosphoprotein 1)
- SPIN2B (spindlin family member 2B)
- STAP1 (signal transducing adaptor family member 1)
- SYNJ2BP-COX16 (SYNJ2BP-COX16 readthrough)
- TBC1D3E (TBC1 domain family member 3E)
- TBC1D3L (TBC1 domain family member 3L)
- TMEM14A (transmembrane protein 14A)
- TPSB2 (tryptase beta 2)
- TSTD3P (thiosulfate sulfurtransferase like domain containing 3, pseudogene)
- TXNRD3 (thioredoxin reductase 3)
- WDSUB1 (WD repeat, sterile alpha motif and U-box domain containing 1)
- XCL2 (X-C motif chemokine ligand 2)
- ZFY (zinc finger protein Y-linked)
- ZNF781 (zinc finger protein 781 (pseudogene))

Study: GSE150316
